Disease: congenital myopathy 2C
Species: Danio rerio
Database: Alliance of Genome Resources disease annotations
Description: A congenital myopathy that is characterized by severe congenital weakness usually resulting in death from respiratory failure in the first year or so of life and that has material basis in heterozygous mutation in the ACTA1 gene on chromosome 1q42. Heterozygous mutation in the ACTA1 gene can also cause autosomal dominant typical congenital myopathy-2A (CMYP2A). Biallelic mutation in the ACTA1 gene causes autosomal recessive severe infantile congenital myopathy-2B (CMYP2B).
Identifier: DOID:0081340
Synonyms: autosomal dominant severe infantile congenital myopathy 2C; CMYO2C; CMYP2C
Parent terms: is a autosomal dominant disease; is a congenital myopathy
Evidence codes: IEA electronic annotation

Associated genes (2):
- acta1a (actin alpha 1, skeletal muscle a): implicated via orthology, IEA based on ACTA1 (Hsa)
- acta1b (actin alpha 1, skeletal muscle b): implicated via orthology, IEA based on ACTA1 (Hsa)
